Transcription factor: Ctcf (CCCTC-binding factor) (part 8 of 9)
Species: Mus musculus
Database: UniBind robust binding sites
Method: ChIP-seq peaks with a well-placed motif match, within 1000 bases of a transcription start site; from most of the collection's experiments

Genes with a site, most supported first, continued:
Pcdh8, Pcdh17, 4930529K09Rik, Gm23278, Dach1, Gm41231, Scel, Gm25724, 4930449E01Rik, Tgds, Rap2a, ENSMUSG00000100585, Zic5, Gm25272, Ttc33, ENSMUSG00000087532, Slc1a3, Prlr, Ttc23l, Adamts12, Gm49276, Sema5a, Snhg18, Sdc2, Gm41290,
4930413F20Rik, Gm49255, Emc2, Gm10373, Mal2, Col14a1, Derl1, Atad2, 1700065I16Rik, Adcy8, Gm27242, Phf20l1, Ndrg1, ENSMUSG00000091412, Rhpn1, Gfus, Gm17271, Rpl8, Gm49540, Mb, Gm22107, Gm49694, Cimip4, Tst, Mpst,
Sstr3, Mir6955, Ankrd54, Mir1943, Gm49593, Gtpbp1, ENSMUSG00000115962, Gm8375, Gm23220, Gm49512, Gm31462, 8430426J06Rik, Tef, Aco2, Phf5a, Mir33, Tnfrsf13c, Pheta2, n-R5s41, Mir3080, Gm29019, ENSMUSG00000075511, Mpped1, Mir6392, Parvg,
Mir1249, Gm49539, Gtse1, ENSMUSG00000089680, ENSMUSG00000088357, Mir6393, Brd1, Panx2, Mir7118, Mir6958, Mir6959, Adm2, Klhdc7b, ENSMUSG00000079242, Lrrk2, ENSMUSG00000116190, Gm41392, Endou, Or8s2, Or8s10, Or11m3, Adcy6, Ddx23, Fkbp11, Gm49437,
Dhh, Faim2, Aqp2, Lima1, Gm49494, ENSMUSG00000115856, Higd1c, Slc11a2, Gm5475, Tfcp2, Krt80, Krt7, Gm671, Krt5, Krt73, Krt2, Krt1, Krt18, Igfbp6, ENSMUSG00000099112, Hoxc13, Mir615, Hoxc4, D930007P13Rik, Mefv,
Zfp597, Gm15835, Gm42477, Carhsp1, Tvp23a, ENSMUSG00000087384, Prm1, Gm26822, ENSMUSG00000076258, ENSMUSG00000080790, Tnfrsf17, ENSMUSG00000085732, Mir193b, Bfar, Pphln1-ps1, Klhl22, ENSMUSG00000097945, Gm49745, Gm49744, Gm49748, Alg3, Eef1akmt4, Eef1ece2, Gm18771, Gm16863,
Ehhadh, Sst, Gmnc, Plaat1, Hes1, Gm49695, Gm46560, ENSMUSG00000083853, Smco1, Slc51a, Tfrc, Smbd1, ENSMUSG00000077844, Slc12a8, Casr, Polq, Cfap44, Gtpbp8, Cd200r1, Cd200, Cd200l2, BC016579, Gm15638, Trmt10c, ENSMUSG00000095926,
Gm25986, Pros1, Gm25916, Gm49603, Ltn1, Grik1, Gm15965, Gm49614, Ifnar1, Son, Gm15976, ENSMUSG00000116608, Smim34, Gm49618, ENSMUSG00000116947, Pigp, Ttc3, Gm6599, Psmg1, Fam3b, Tmprss2, B230307C23Rik, ENSMUSG00000097874, Gm4829, Tiam2,
Cldn20, Gm6553, Gm5491, Pabpc6, Pnldc1, 2700054A10Rik, Smoc2, Gm49669, ENSMUSG00000116940, Zfp944, Zfp758, Gm49955, Gm49956, ENSMUSG00000098164, Tnfrsf12a, Cldn9, Grep1, Gm16275, Prss21, Pdpk1, Dnase1l2, Traf7, Tbl3, Snora64, Rpl3l,
Tmem204, Tsr3, Gnptg, Tekt4, Chtf18, Rpusd1, Msln, Wdr24, Gm20683, Wdr90, Pdia2, Syngap1, Zbtb9, Gm50253, Gm26724, Nudt3, Gm49741, Rps10, Bltp3a, ENSMUSG00000085521, Gm49874, Mapk14, Kctd20, ENSMUSG00000117080, Stk38,
Cdkn1a, ENSMUSG00000117050, Ppil1, Gm50068, ENSMUSG00000092731, Pde9a, Cryaa, Hsf2bp, Rrp1b, Ephx3, Rasal3, Cyp4f39, Zfp871, ENSMUSG00000091968, ENSMUSG00000088703, Zfp81, Gm20507, Cd320, ENSMUSG00000098621, Zbtb22, Tapbp, Rgl2, B3galt4, H2-K2, Nelfe,
Skic2, Zbtb12, Prrc2a, Gm17705, Mir6975, Ier3, H2-T7, ENSMUSG00000092366, ENSMUSG00000092612, Gm29402, Or2j3, ENSMUSG00000118642, Gm49840, Cenpq, Mmut, Adgrf5, Enpp4, 1600014C23Rik, F630040K05Rik, Gm41584, Mir6976, Ptcra, Bicral, Prph2, ENSMUSG00000089208,
Guca1b, AI661453, Kpna2-ps, Gm15556, Tspo2, Efhb, Ckb-ps1, Yju2, Gm16712, Tincr, Prr22, Acsbg2, Acsbg3, Tnfsf9, Gm11110, Cd70, Vav1, Pdzph1, Gm25800, Gm49933, Gm36201, Lrrc30, ENSMUSG00000073374, Gm20703, Gm4707,
Wdr43, ENSMUSG00000117637, Gm18068, Srd5a2, Gm9316, Ttc27, Gm49863, Cebpzos, Gemin6, Morn2, Gm19689, ENSMUSG00000117611, Slc3a1, ENSMUSG00000098775, Srbd1, Gm50011, Fbxo11, ENSMUSG00000117398, Gtf2a1l, Gm50009, ENSMUSG00000117383, Fzd8, ENSMUSG00000117641, Colec12, Gm49968,
Gprasp3, Riok3, Gm49970, Gm50035, 4930426D05Rik, Zscan30, Ino80c, Celf4, Sap130, Polr2d, Gm26533, Gpr17, Proc, Ercc3, Wdr36, Stard4, Cdc23, Gfra3, Mzb1, Spata24, Gm50318, Slc35a4, Apbb3, Gm37388, Pcdhga5,
Pcdhgb4, Pcdhga9, Pcdhga10, Pcdhgc3, Gm29994, ENSMUSG00000089983, Dele1, 1700086O06Rik, Fgf1, Gm26262, Ticam2, Lox, ENSMUSG00000118141, ENSMUSG00000087597, Csf1r, ENSMUSG00000093026, Mir378a, Bvht, Sh3tc2, Prdx1-ps, Gm50354, Gm50353, ENSMUSG00000118101, ENSMUSG00000118163, Gm9926,
Chmp1b, Gm50169, Cidea, Gm8887, Poli, D730045A05Rik, ENSMUSG00000095419, Gm23301, Snord58b, BC031181, Gm50313, 2010010A06Rik, Gm50360, St8sia5, Haus1, Atp5f1a, Pard6g, Gm50211, Gm25718, Gm50290, 4930592I03Rik, Rttn, Mir6359, Tmx3, Gal,
Doc2g, Clcf1, ENSMUSG00000093346, ENSMUSG00000117873, Catsper1, Tsga10ip, Rela, Gm37376, Malat1, Frmd8, Pola2, Mrpl49, Fau, Naaladl1, ENSMUSG00000083458, Mir192, Slc22a12, Fermt3, ENSMUSG00000118280, Gm25855, Gm25894, ENSMUSG00000108414, Taf6l, Snora57, 1810009A15Rik,
Mir5136, Gm49416, Gm50322, Gm50346, Gm50268, Cd5, Gm336, Gm45116, Foxd4, Gm26207, Kcnv2, Mir101b, Rln1, Plgrkt, Gm50373, Ranbp6, Cstf2t, Papss2, Stambpl1, Fas, Ifit1, Ifit1bl2, Ppp1r3c, Plce1, ENSMUSG00000089545,
Pdlim1, Arhgap19, Zdhhc16, Exosc1, Avpi1, ENSMUSG00000117682, Got1, Cpn1, Scd4, ENSMUSG00000117848, Tlx1, Gm24610, Actr1a, Borcs7, Calhm1, H1f11-ps, ENSMUSG00000118127, Gm55328, Stn1, Gm26629, Mir6407, Gm10197, Acsl5, ENSMUSG00000118178, Ccdc172,
Kcnk18, Emx2, Sfxn4, Gm37525, Dclre1c, ENSMUSG00000080820, Nudt5, Cdc123, ENSMUSG00000087485, Gm13256, Gata3, Mindy3, Gm37894, Spag6, Carlr, ENSMUSG00000056329, Arhgap21, Gm13375, Gm13327, Pax8, Stpg3, Rnf224, Lrrc26, Clic3, Traf2,
Phpt1, Lcn5, Glt6d1, ENSMUSG00000087595, ENSMUSG00000085545, Snora43, Abo, Rpl7a, Gm23969, Surf2, Surf1, Rexo4, Mymk, Adamtsl2, Dbhos, Dbh, Sardh, AA645442, Gm13421, Ppp1r26, Gm13381, ENSMUSG00000078061, Spaca9, Gm13547, ENSMUSG00000088348,
Mir6997, Dync2i2, Phyhd1, Miga2, Dolpp1, Gm14487, Gm32316, Ntmt1, Gm13426, ENSMUSG00000085224, Exosc2, Fibcd1, Gm13442, Nup214, Gm13609, Golga2, Gm13413, Dpm2, Angptl2, ENSMUSG00000085463, Gm38389, Gapvd1, Cutal, Gm43621, Strbp,
Ppp6c, Lrp1b, Neb, Arl5a, A430018G15Rik, ENSMUSG00000082971, Tank, Dpp4, Slc38a11, Mir6337, Mir7224, Dhrs9, Fastkd1, Ubr3, Rapgef4, Sp3os, Ola1, Sp9, Hoxd11, Gm28309, ENSMUSG00000085015, Cyct, Sestd1, Frzb, ENSMUSG00000097187,
Timm10, Or5w12, Rapsn, Arfgap2, Slc35c1, ENSMUSG00000086980, Cd82, Hsd17b12, Ldlrad3, A930006I01Rik, Gm13881, ENSMUSG00000098459, Paupar, Dnajc24, ENSMUSG00000074981, Ano3, Zfp770, Fsip1, Gm29232, Ccdc9b, Ppp1r14d, ENSMUSG00000082369, Rpap1, Mga, Tgm7,
Gm14978, Ell3, Hypk, Serinc4, B2m, Terb2, Patl2, Ctxn2, Snrnp200, 1810024B03Rik, Gm52974, Zfp661, Gm14011, Zc3h8, Chchd5, Gm14029, Slc20a1, Gm56350, Idh3b, Lzts3, Slc4a11, Adam33, Hspa12b, Shld1, Lamp5,
Ankef1, Btbd3, Gm14070, Gm22310, Kif16bos, Zfp133-ps, Polr3f, Dzank1, Foxa2, Cd93, ENSMUSG00000074737, Gm14140, Pygb, Tcf15, Nrsn2, Gm14158, Defb22, Defb29, Rem1, Cox4i2, Ttll9, Commd7, Dnmt3c, Bpifa3, Necab3,
Procr, Uqcc1, Cep250, Rpl21-ps9, ENSMUSG00000088637, Norad, Myl9, 5730471H19Rik, Sla2, Tldc2, ENSMUSG00000062846, Mir3474, ENSMUSG00000093040, Dhx35, ENSMUSG00000104628, Gm826, Mir7003, ENSMUSG00000099632, Serinc3, 0610039K10Rik, Tomm34, Mir7678, Matn4, Wfdc11, Tnnc2,
Acot8, Zswim3, A530013C23Rik, Sall4, Gm14261, Gm14271, Mims2, Aurka, Cstf1, Cass4, Gm14616, Gm14403, Zfp971, Zfp931, Mir7005, Cables2, Gata5os, Mir133a-2, Gid8, ENSMUSG00000088334, Lime1, Slc2a4rg-ps, Abhd16b, Lkaaear1, Hnf4g,
Gm23670, Gm37996, Gm37197, Ralyl, Gm19114, ENSMUSG00000094598, Ythdf3, ENSMUSG00000074664, Rpl22l1, ENSMUSG00000103827, Cldn11, Ccdc39, Sox2, Dcun1d1, ENSMUSG00000085655, Gm43080, Bltp1, Adad1, Gm26404, ENSMUSG00000077728, ENSMUSG00000104166, Maml3, ENSMUSG00000065070, Ufm1, Smad9,
Tsc22d2, Gm37488, ENSMUSG00000103502, Plch1, ENSMUSG00000090120, Lekr1, Gm37131, ENSMUSG00000103620, Gm412, ENSMUSG00000090941, Bche, Serpini1, Pdcd10, ENSMUSG00000077487, Glrb, ENSMUSG00000102710, Gucy1a1, Npy2r, Gm10710, Tmem154, Sh2d2a, Mrpl24, ENSMUSG00000097428, ENSMUSG00000092876, Mir1905,
Rab25, Lamtor2, Rxfp4, Gm43737, Mir92b, Gm24185, Lce1j, Gm5541, Gm37430, Gm16561, Lingo4, Gm43401, Gm43773, Cgn, Rfx5, Gm15265, Psmd4, Aph1a, Gm43375, Vps45, ENSMUSG00000097204, Lix1l, Rbm8a, 6330549D23Rik, Pdzk1,
Cd160, Gphr, Phgdh, Trim45, Gm42939, Mab21l3, Sycp1, Csde1, Dennd2c, Bcas2, Gm42702, Gm29561, Gm29572, Inka2, Rap1a, ENSMUSG00000050179, Slc6a17, Ubl4b, Gstm3, ENSMUSG00000083462, Gm43099, Taf13, Aknad1, Gm29151, Cdc14a,
Palmd, 4930455H04Rik, ENSMUSG00000092666, Plppr5, Abca4, Gm4610, Neurog2, Gm43349, Lef1, Gm43116, Cxxc4, Gm5105, Adh7, Gm43725, Gm19166, 4930519L02Rik, Gm33651, Gm43616, Gm43334, Gm40182, AI606473, Lhx8, Erich3, Lrriq3, Fpgt,
Depdc1a, Wls, Gm24125, Penk, ENSMUSG00000085996, Gm11809, Gdf6, Gm11827, Esrp1, Pip4p2, ENSMUSG00000084190, Gm12392, Tstd3, Gm11915, Map3k7, Gm11927, Casp8ap2, ENSMUSG00000094344, Rragd, Spaca1, Gm12361, Gm23338, Smu1, ENSMUSG00000056412, ENSMUSG00000087623,
Dctn3, Vcp, ENSMUSG00000092675, Gm12473, Polr1e, ENSMUSG00000083541, Gm12408, Hemgn, Nans, Gm22247, Gm12425, ENSMUSG00000098518, Zfp189, Mrpl50, Gm24177, Gm22150, Actl7b, ENSMUSG00000080370, Tmem245, Gm12530, Zkscan16, Slc31a1, Fkbp15, Gm11209, ENSMUSG00000085223,
Gm24234, Tnfsf15, Brinp1, ENSMUSG00000099273, Cer1, Gm26968, Adamtsl1, ENSMUSG00000082443, Gm12655, Ift74, Cyp2j9, ENSMUSG00000082388, ENSMUSG00000088548, ENSMUSG00000086096, Gm12682, Gm12744, Ttc22, Pars2, Ldlrad1, Dmrtb1, ENSMUSG00000094267, Zyg11a, Gm23138, Orc1, Prpf38a,
Gm20731, Gm12821, Foxe3, Pdzk1ip1, Lurap1, Gm12951, Akr1a1, Urod, Best4-ps, Gm26330, Snord55, 1700012C08Rik, ENSMUSG00000087228, Eri3, Dph2, Cdc20, Gm12853, ENSMUSG00000082814, Edn2, Zmpste24, Oxct2b, Gm17244, Gm55994, Gm12904, Utp11,
ENSMUSG00000083104, Mir698, Cdca8, Airim, Rspo1, Gm32371, Dnali1, Snip1, Tekt2, ENSMUSG00000082220, ENSMUSG00000087470, Hmgb4, Hmgb4os, E330017L17Rik, Gm12992, ENSMUSG00000070717, ENSMUSG00000077323, Fgr, Tmem222, ENSMUSG00000086850, Nr0b2, ENSMUSG00000049410, Sh3bgrl3, Trim63, Gm13195,
1700021N21Rik, Rhd, ENSMUSG00000080474, Cnr2, Ephb2, C1qb, 1700037C06Rik, Gm13001, 1700095J12Rik, Fam43b, Rnf186, ENSMUSG00000080708, Aldh4a1, Gm9867, Gm13016, Spata21, ENSMUSG00000103366, Hspb7, Agmat, Ctrcos, Gm22039, ENSMUSG00000082195, Gm13245, Gm13135, Plod1,
Casz1, Rbp7, ENSMUSG00000085593, Gm13096, Nphp4, Prdm16os, Actrt2, Mmel1, Prxl2b, ENSMUSG00000082429, Gm22573, Vwa1, ENSMUSG00000083921, Pttg1ip2, ENSMUSG00000081226, Adam22, Speer8-ps1, ENSMUSG00000096936, 4921504A21Rik, Gm21009, ENSMUSG00000106269, Nup42, ENSMUSG00000086729, Asic3, Abcf2,
Mir671, ENSMUSG00000104651, ENSMUSG00000105422, Gm43610, Shh, Tyms, Adgrf3, Gm43755, Ift172, AI839979, Gm10463, ENSMUSG00000107220, Gm43851, Nat8l, Mxd4, Gm43457, Gm42867, Cpz, Plk-ps1, Gm43860, Acox3, H2af-ps1, Gm42506, Gm1043, ENSMUSG00000088707,
Qdpr, Med28, Gm43686, 4932441J04Rik, Pgm2, Gm15823, Gm43627, Zar1, Gm43499, Gm42732, Sgcb, Gm43799, Gm42599, Gsx2, ENSMUSG00000106900, Gm42802, Gm15626, Cenpc1, Gm43057, Gm42794, Mob1b, Adamts3, Cxcl1, Cxcl10, ENSMUSG00000053208,
ENSMUSG00000107092, Gm42759, Gm11111, Prkg2, Gm17092, ENSMUSG00000087786, Gm15777, Gm43272, Gm42932, Sparcl1, ENSMUSG00000097877, Gm43592, Mtf2, ENSMUSG00000106028, A430073D23Rik, Gtpbp6, Gm42488, ENSMUSG00000098395, Gm43758, Asphd2, ENSMUSG00000105735, Crybb2, ENSMUSG00000104576, Wscd2, ENSMUSG00000085713,
Sart3, Gm17122, Acacb, Kctd10, Ube3b, Ankrd13a, 4930515G01Rik, ENSMUSG00000107256, Gm13823, ENSMUSG00000086054, Hnf1aos2, Hnf1a, Gm10401, Msi1, Gm43231, ENSMUSG00000094377, ENSMUSG00000096243, ENSMUSG00000081282, Mir7029, Tmem233, Gm13838, ENSMUSG00000098072, Tesc, Gm42545, Gm9754,
Gm43274, Gm10390, Slc8b1, ENSMUSG00000106825, Drc10, Tpcn1, Oas1h, Rph3a, Gm42930, Naa25, Gm43301, Hpd, Gm42908, B3gnt4, Atp6v0a2, ENSMUSG00000088650, Ubc, Gm10382, ENSMUSG00000104971, Fzd10os, Piwil1, ENSMUSG00000105483, Sumf2, Chchd2l2, Caln1,
Gm28616, ENSMUSG00000106913, Gm43091, ENSMUSG00000086220, Myl10, Cldn15, ENSMUSG00000106237, ENSMUSG00000090873, Epo, A430033K04Rik, Cyp2w1, C130050O18Rik, Gper1, ENSMUSG00000095016, 4930500L23Rik, Tmem184a, Gm16122, Mir7038, Card11, Ap5z1, ENSMUSG00000104836, Gm7291, Gm9497, Gm15708, Mir7039,
Ptcd1, Cpsf4, ENSMUSG00000104845, Plut, ENSMUSG00000057157, Gm50627, ENSMUSG00000107271, Gm20488, Gm43150, Gm42558, Gm42642, Bet1, Glcci1, Gm24985, D830026I12Rik, ENSMUSG00000086409, Gm42852, Cftr, Aass, Rnf133, Ndufa5, Asb15, Hyal6, Gm37940, LOC118567373,
ENSMUSG00000104796, Atp6v1f, Spmip1, Tmem209, Ssmem1, Cpa1, 2210408F21Rik, Gm1401, Akr1b10, Slc23a4, ENSMUSG00000107035, Tmem213, Atp6v0a4, Gm15697, Prss3b, Trbj1-1, Trbj1-2, Trbj1-3, Trbj1-4, Trbj1-5, Trbj2-1, Trbj2-2, Trbj2-3, Trbj2-4, Trbj2-5,
Trbj2-7, Trbj2-6, Trpv6, Clcn1, Or2a56, Arhgef5, Gm44731, Gimap9, Gpnmb, ENSMUSG00000107916, Stk31, Gsdme, Gm15050, Hoxa6, Hoxa3, Gm28308, ENSMUSG00000098969, Evx1os, ENSMUSG00000059159, Crhr2, Adcyap1r1, Neurod6, Lancl2, Qrfprl, ENSMUSG00000092394,
4930544G11Rik, ENSMUSG00000108231, Il12rb2, Gm44427, Gm1070, Cd8a, Polr1a, Ptcd3, Gm19078, ENSMUSG00000108344, ENSMUSG00000108371, Usp39, 0610030E20Rik, Sh2d6, Gm24533, Hk2, Tlx2, Mrpl53, ENSMUSG00000087578, Slc4a5, Atp6v1b1, Gm15475, Gm44127, Mir705, Noto,
ENSMUSG00000101655, Gm44369, Anxa4, D6Ertd527e, Arhgap25, Gp9, Mir6376, Gm44388, Gm44005, Gm43999, Gm43937, Gm44001, Gm44207, Uroc1, Aldh1l1, ENSMUSG00000099662, Fbln2, Gm45217, Rbsn, Trh, Mitf, Gm32308, ENSMUSG00000107558, Gm7924, Gm44295,
Cntn4, ENSMUSG00000098674, Cav3, ENSMUSG00000083443, Ogg1, Gm15492, Emc3, Fancd2, ENSMUSG00000097671, Sec13, Slc6a1, Gm44332, Gm53039, Vgll4, Gm44157, Mir7660, Washc2, 9530062K07Rik, Alox5, Zfp422, Gm44154, Mir7043, Ankrd26, Erc1, ENSMUSG00000080719,
Gm44124, Cecr2, Gm15856, Gm43933, Rps27a-ps3, Rimklb, Gm44006, ENSMUSG00000107552, Mir200c, Gm20531, ENSMUSG00000030337, Tuba3a, Tnfrsf1a, Vwf, Ndufa9, Tigar, Gm42738, ENSMUSG00000076327, Gpr19, 2810454H06Rik, Apold1, Gprc5d, Hebp1, Pbp2, H2aj,
ENSMUSG00000105415, BC049715, Erp27, Gm43925, Ldhb, ENSMUSG00000088867, Bhlhe41, Tm7sf3, Klhl42, Gm44115, Dennd5b, Rps9, ENSMUSG00000108505, ENSMUSG00000082093, Lair1, ENSMUSG00000108761, Rdh13, Kmt5c, Rpl28, Zfp579, Zfp784, ENSMUSG00000092953, Gm20399, Galp, Zscan5b,
Zfp583, Or10am5, 2810047C21Rik1, ENSMUSG00000109594, Zfp329, Zfp446, Slc27a5, Vmn1r88, Lig1, Zswim9, Pla2g4c, Phf20-ps, C5ar2, Gm17826, Ptgir, Pglyrp1, Nova2, Dmwd, Ercc1, Relb, Igsf23, Gm44943, Zfp235, Tescl, Lypd5,
Kcnn4, Irgc, Irgq, Gm53033, Cnfn, ENSMUSG00000108503, Ceacam1, Erich4, Gm45226, Gm20479, Gm44924, Zfp607b, Zfp626, Fcgbpl1, Gm6518, Mir7049, Acp7, Ccer2, Ggn, Sipa1l3, Zfp30, Zfp940, Gm26554, ENSMUSG00000093571, Nfkbid,
Psenen, U2af1l4, Gm49396, Cox6b1, Cd22, Mir7050, Fxyd5, Fxyd1, Uba2, ENSMUSG00000093153, Pdcd5, Dpy19l3, Gm37827, Gm44806, Gm33989, Gm20449, 2610021A01Rik, Gm6872, Lim2, Etfb, Etfbl, Iglon5, Siglecl1, Cd33, Zfp175,
Gm44818, Klk10, Klk7, Klk1b3, Vrk3, Zfp473, Scaf1, Rras, Nosip, Prrg2, Fcgrt, Saxo3, Ftl1, ENSMUSG00000110350, Fut2b, Ca11, Sack1e, Spaca4, ENSMUSG00000109602, ENSMUSG00000109962, Slc6a5, Gm19187, Gm38393, Snrpn, Snurf,
Mkrn3, Gm45082, ENSMUSG00000068480, Gm10974, ENSMUSG00000109464, Fam169b, ENSMUSG00000086628, Gm30075, Gm44686, Gm26176, AU020206, Mrps11, Mrpl46, Gm45169, Ap3s2, ENSMUSG00000097699, Gm44949, Gm15544, Wdr73, Slc28a1, Gm45014, Fah, Tmem135, Gm44995, Me3,
ENSMUSG00000092071, Gm15501, Ints4, ENSMUSG00000108405, ENSMUSG00000109149, Gm45188, Gm23479, Gm26705, Or2at1, ENSMUSG00000089987, Gm45548, Lamtor1, Gm57190, Rrm1, Ubqln5, Cnga4, ENSMUSG00000109609, Gm45667, Trim3, Arfip2, ENSMUSG00000089847, Gm45799, Stk33, 1700095J03Rik, ENSMUSG00000089306,
Dkk3, Rps15a, Tmc5, Lyrm1, Dcun1d3, Zp2, Crym, E130201H02Rik, Chp2, Kdm8, Il21r, Lat, Coro1a, Gm21984, Sez6l2, Mvp, Prrt2, AI467606, Fbrs, ENSMUSG00000105918, Orai3, Setd1a, Gm49388, ENSMUSG00000108402, Prss8,
ENSMUSG00000108531, Rusf1, Gm44650, ENSMUSG00000108540, Hmx3, Cpxm2, Gm15677, ENSMUSG00000097595, Mki67, Mgmt, Bnip3, Lrrc27, Gm45328, ENSMUSG00000110115, Echs1, Or6f2, Gm45785, Pkp3, Cdhr5, Eps8l2, Chid1, Gm16982, Muc6, Muc5b, Tollip,
Ctsd, Gm38321, ENSMUSG00000099103, Cars1, ENSMUSG00000086828, Tnfrsf22, Nadsyn1, Mir3105, Fadd, Fgf4, ENSMUSG00000108977, Gm45181, Pnpla6, Evi5l, Prr36, Tgfbr3l, ENSMUSG00000108941, 4833411C07Rik, ENSMUSG00000092656, Gm33326, ENSMUSG00000109582, Gm15348, Atp11a, Proz, Atp4b,
Erich1, ENSMUSG00000074461, Gm16350, Kbtbd11, Mir3106, Gm25763, Mrps31, Ap3m2, ENSMUSG00000054822, Sfrp1, Tcim, Adam18, ENSMUSG00000088736, Gm45237, Gm10689, Gm45238, ENSMUSG00000097776, Gm45817, Gm29243, ENSMUSG00000109977, AI429214, Gm7082, ENSMUSG00000077499, ENSMUSG00000105754, Gm45607,
Gm31786, ENSMUSG00000110624, ENSMUSG00000110544, 4930555F03Rik, Aga, Spata4, ENSMUSG00000089708, Hdnr, Cbr4, 4930512H18Rik, Gm45345, ENSMUSG00000083905, Zfp930, Sugp1, Mau2, ENSMUSG00000109523, Isyna1, Lrrc25, Pgpep1, Il12rb1, Arrdc2, Use1, Ushbp1, Gtpbp3, Plvap,
F2rl3, Gm9644, Ttc29, Slc10a7, Rbmxl1, ENSMUSG00000094594, Gm45433, Ucp1, 1700067K01Rik, Yju2b, Gcdh, Klf1, Junb, Lonp2, Cbln1os, Gm27016, Sall1, ENSMUSG00000109755, Rpgrip1l, Fto, Gm45293, ENSMUSG00000110216, Irx5, Nudt21, Ogfod1,
Mir138-2, Pllp, Ccl22, Gm45758, Gm31036, Gins3, Slc38a7, Cmtm2b, ENSMUSG00000099127, Nutf2, ENSMUSG00000110586, ENSMUSG00000102271, Nqo1, Gm38318, Mir3108, Il34, ENSMUSG00000085068, ENSMUSG00000084808, Cfdp1, Syce1l, Dynlrb2, 1700030J22Rik, Mphosph6, ENSMUSG00000074065, Cdh13,
Adad2, Wfdc1, Gm15898, Mthfsd, ENSMUSG00000097097, Gm27030, ENSMUSG00000064642, Gm37497, Gm10612, Gm45893, Drc4, ENSMUSG00000088632, ENSMUSG00000089745, Fsaf1, Gnpat, Gm11168, Gm10717, Dcun1d5, Dync2h1, ENSMUSG00000111198, ENSMUSG00000111085, ENSMUSG00000074508, ENSMUSG00000111823, Zfp266, Icam1,
Icam5, Mir1900, Gm47079, Mir7082, Ap1m2, ENSMUSG00000099192, Ldlr, ENSMUSG00000097155, Plppr2, Elavl3, E130101E03Rik, Eepd1, 4930517E14Rik, Gm38346, Gm3331, St3gal4, 4930581F22Rik, Ddx25, Hyls1, Pate2, ENSMUSG00000086984, Stt3a, Gm26787, Tmem218, Vsig2,
Nrgn, Scn3b, ENSMUSG00000110992, Trim29, Gm36799, ENSMUSG00000110808, Nherf4, C2cd2l, Rps25, Trappc4, Gm30671, Treh, Mpzl2, Tagln, Mir7087, Pafah1b2, Apoc3, ENSMUSG00000074373, Gm47528, Gm47144, Gm48945, ENSMUSG00000111669, Pih1d2, Nkapd1, Dlat,
Mir34b, Mir34c, Pou2af2, Arhgap20os, Exph5, 4930550C14Rik, Npat, Atm, Gm48346, Acsbg1, Mir5710, Crabp1, Gm7395, Isl2, Gm17226, Pstpip1, Gm47237, Snupn, Scamp5, Mpi, Ccdc33, Gm5122, ENSMUSG00000111147, ENSMUSG00000111169, Rplp1,
Gm10653, Gm36033, Rpl4, Zwilch, ENSMUSG00000111092, Pif1, Pclaf, Gm23248, Ca12, Lactb, M5C1000I18Rik, C2cd4a, Foxb1, Mns1, Gm27211, Unc13c, ENSMUSG00000111545, Hmgcll1, Gm26903, Col12a1, Cox7a2, Sh3bgrl2, Nt5e, Gm26423, Rasgrf1,
Gm50488, Faim, ENSMUSG00000100563, Gm37260, Gm47416, Gm22595, Srprb, Inhca, Bfsp2, Mrpl3, Nudt16l2, Gm15619, Col6a5, Gm24631, Tlr9, Pcbp4, Gm28959, Cish, Gm17040, Hemk1, Gm17118, Gm9917, Hyal1, Lsmem2, ENSMUSG00000102324,
Mst1r, Cdhr4, Gm20529, ENSMUSG00000106657, Ndufaf3, ENSMUSG00000103103, ENSMUSG00000103785, Tmem89, Pfkfb4, Gm38004, Mir6236, Nradd, Ccdc12, Gm42470, Ltf, Gm43814, Gm42523, Gm7183, ENSMUSG00000097821, Dync1li1, Gm27002, Vill, ENSMUSG00000110730, Cck, Cyp8b1,
Gm35549, Lztfl1, Cxcr6, Ppp2r3d, Plp2, Wdr45, Gm45208, Pqbp1, Timm17b, Mid1ip1, 5730405O15Rik, Maob, Rp2, Zfp182, Zcchc12, Sowahd, Dcaf12l2, Aifm1, Rbmx2, Fsip2l, Ccdc160, Hprt1, Gm26487, Gm14666, Tmem185a,
F8a, Avpr2, Gm15367, Dkc1, Rab39b, Gm25421, Pls3, Prrg1, Dmd, ENSMUSG00000081418, ENSMUSG00000082776, Pja1, Nalf2, Med12, Taf1, Hdac8, Gm9785, Nexmif, Gm22430, Pbdc1, Fgf16, Cox7b, Pgk1, Pcdh19, Armcx3,
Esx1, Gm4995, Chrdl1, Gm8202, Tsr2, Tspyl2, Nbdy, ENSMUSG00000109128, Spin2c, Prdx4, Reps2, Syap1, Gm15209, Gemin8, Gm16041, Vxn, Mcmdc2, ENSMUSG00000069620, Crispld1, Gm16070, Gm45784, Gm28756, Tfap2b, ENSMUSG00000094926, Ppp1r14bl,
Gm9884, ENSMUSG00000081557, ENSMUSG00000080391, Lgsn, Gm24901, Gm37905, Amer3, ENSMUSG00000045815, Gm28415, 1110002O04Rik, Vwa3b, Cnga3, Mrpl30, Mitd1, Gm24826, ENSMUSG00000104827, Snord89, Uxs1, Gm28906, Gm37535, Gm17971, Rftn2, ENSMUSG00000097649, Gm8292, Gm8531,
ENSMUSG00000100372, Satb2, Gm19125, Gm28411, Gm29596, Gm11577, Ino80d, Adam23, Crygd, Map2, Unc80, Rpe, Gm37100, Erbb4, Smarcal1, Cnot9, Usp37, Gm50472, Dnajb2, Ptprn, Inha, Gm5257, Farsb, Ap1s3, 2310015K22Rik,
ENSMUSG00000104493, Daw1, Rpl19-ps1, ENSMUSG00000098842, Mir8096, B3gnt7, Gm28626, Snord82, Gm37447, Efhd1, Efhd1os, Inpp5d, Spp2, Gm5259, Espnl, ENSMUSG00000100253, Gm28381, ENSMUSG00000101952, Gm5264, Cdh7, Cntnap5a, Gm17916, ENSMUSG00000101179, Ccdc93, Dars1,
Rab7b, Slc41a1, Nucks1, Rbbp5, 6030442K20Rik, Cntn2, Gm38140, Mgat4e, ENSMUSG00000077846, Gm26642, ENSMUSG00000102474, Gm37552, ENSMUSG00000103953, Brinp3, Swt1, Trmt1l, Gm28792, Nmnat2, Gm38009, Rgs16, Gm37648, Gm24719, Gm37873, Mir199a-2, Dnm3os,
Gm22671, ENSMUSG00000102363, Gm37856, Gpa33, Mael, ENSMUSG00000103400, Gm37982, Gm37232, Rxrg, Hsd17b7, 3110045C21Rik, Gm10522, Mpz, Sdhc, Pcp4l1, Cd244a, Cd84, Kcnj9, Pigm, 4933439K11Rik, Or10aa1, Grem2, Gm38101, ENSMUSG00000103367, Gm38328,
Gm37267, ENSMUSG00000103979, Nvl, Cnih4, Gm23690, Gm38079, Gm37986, ENSMUSG00000104022, ENSMUSG00000103451, Mir1981, 9630028B13Rik, Lyplal1, D1Pas1, Gm37912, Gm55759, ENSMUSG00000104464, Gm37422, Garin4, Nek2, Gm38037, A130010J15Rik, Gm37027, Gm38194, Gm16153, Ccdc170,
Katna1, Gm30906, Gm32172, Rps2-ps3, Gm26577, 1700020N01Rik, ENSMUSG00000044268, Raet1d, Slc18b1, ENSMUSG00000111950, Rspo3, Gm48159, Gm46197, Hddc2, Gm47911, Rsph4a, Zup1, Calhm6, Tspyl1, Tspyl4, Nt5dc1, ENSMUSG00000046463, Gm48198, Slc60a2c, Rpf2,
ENSMUSG00000110889, ENSMUSG00000088165, Mir1929, Gm35154, Gm48065, Gm26016, Vgll2, Pla2g12b, Oit3, Gm17455, Aifm2, Tacr2, Dna2, Gm28139, 4930545H06Rik, ENSMUSG00000111941, ENSMUSG00000112813, ENSMUSG00000112608, ENSMUSG00000112108, Gm19688, Gstt1, Smarcb1, Vpreb3, Gm35721, Krtap10-28,
Krtap12-24, Krtap10-29, Krtap10-34, Krtap10-27, Gm47992, ENSMUSG00000065691, Cstb, Gm37514, Tektl1, Slc1a6, Spmap2, Fstl3, Mir6910, Grin3b, 2310011J03Rik, Reep6, Diras1, Gm16099, Mir1191b, Tle5, Gm47529, BC024063, Zfp938, Gm47073, Gm4799,
Platr7, Ano4, Snrpf, 4933408J17Rik, ENSMUSG00000096598, Gm18391, ENSMUSG00000112439, Gm47708, Gm33543, ENSMUSG00000055108, Lrriq1, Slc6a15, Gm38117, Gm47477, Csrp2, ENSMUSG00000112246, Krr1, Tbc1d15, 1700030O20Rik, 4930579P08Rik, Myrfl, Frs2, ENSMUSG00000112470, Llph, Gm48341,
ENSMUSG00000112871, Gm35696, Gm48877, Inhbc, Rdh16, ENSMUSG00000093245, Mir677, Cnpy2, Rdh5, Or6c208, Neurod4, ENSMUSG00000040540, Gm12735, Gm11944, Tcn2, Sf3a1, Ccdc157, Osm, Gm11958, ENSMUSG00000065627, Hormad2, Nipsnap1, Gm11978, Gm11976, Gm11981,
Fbxo48, Eldr, Plek, Cnrip1, Pno1, Dnaaf10, ENSMUSG00000082797, ENSMUSG00000104244, Gm12030, Pus10, Pex13, Papolg, ENSMUSG00000084769, 4933427E13Rik, Mir6372, ENSMUSG00000032985, Prorsd1, ENSMUSG00000085165, Eml6, Chac2, ENSMUSG00000085772, Sh3pxd2b, Gm12116, Gm12117, ENSMUSG00000073052,
Fbll1, Pttg1, ENSMUSG00000076031, ENSMUSG00000081251, Gm16034, Rack1, Gm25296, Irgm1, Or2t26, Flt4, Gm12194, Gm12199, Gm12208, Gm11188, ENSMUSG00000036045, ENSMUSG00000078151, ENSMUSG00000082503, Mrpl22, Trim58, Gm12258, Zkscan17, 4933439C10Rik, Nlrp3, ENSMUSG00000096745, ENSMUSG00000084273,
Aldh3a1, Zfp286, Tekt3, Arhgap44, Gm12298, Snord118, Gucy2e, Gm23194, Cd68, Polr2a, 2810408A11Rik, Neurl4, Gps2, Phf23, Dvl2, Gm21988, Rnasek, Mir7115, Cxcl16, Psmb6, 4930544D05Rik, Kif1c, Inca1, Zfp3, Smim48,
9230020A06Rik, Xaf1, Tekt1, Camkk1, 4732414G09Rik, Itgae, Ctns, Shpk, ENSMUSG00000082405, Or1e1, ENSMUSG00000086278, Gm12332, Slc43a2, Vps53, Gm10392, ENSMUSG00000060727, Poldip2, Vma12, Tefm, Spaca3, 4930507D10Rik, ENSMUSG00000084996, Slfn2, Slfn4, ENSMUSG00000083161,
Slfnlnc, ENSMUSG00000064856, Rasl10b, Mmp28, ENSMUSG00000092644, Znhit3, Smg8, Trim37, Gm11491, ENSMUSG00000099291, ENSMUSG00000104856, Supt4a, Srsf1, Gm11508, Vezf1, ENSMUSG00000018378, Nog, Gm25113, ENSMUSG00000089404, Dlx4os, Phb1, Gm11534, Gm11535, Hoxb4, Hoxb1,
Prr15l, 2410003L11Rik, Gm11614, Cwc25, Stac2, Gm12352, Nr1d1, Krt10, A830036E02Rik, Krtap4-25, Krtap4-22, Krtap4-26, Krt36, Ghdc, Stat3, Vps25, Rdm1, ENSMUSG00000065767, Mpp3, Itga2b, ENSMUSG00000086283, Nmt1, Plcd3, Acbd4, Gm11642,
Gm8738, ENSMUSG00000093133, Kpna2, Pitpnc1, ENSMUSG00000098991, ENSMUSG00000099630, ENSMUSG00000045065, ENSMUSG00000080530, Abca8b, ENSMUSG00000085324, Sox9, ENSMUSG00000075437, Otop3, Slc25a19, Erln, Recql5os1, Srp68, Zacn-ps, Gm11739, Gm11742, Cygb, Gm11733, 6030468B19Rik, Gm11726, Gm11738,
Usp36, ENSMUSG00000085501, Gcgr, ENSMUSG00000084983, Mcrip1, Gm17178, Lrrc45, Fn3k, Gm26520, Gm48122, Cenpo, Ptrhd1, Gm17541, Gm48075, Osr1, Gm48790, Vsnl1, Gm48538, Gm48354, Gm48523, Gm49371, Gm48645, Gm48667, Gm48016, ENSMUSG00000112975,
ENSMUSG00000057160, Id2, Gm29968, ENSMUSG00000094002, Rnaseh1, 2310016D03Rik, Sh3yl1, Acp1, Gm48117, Dld, Prkar2b, Gm40392, Gm47374, ENSMUSG00000112795, Foxg1, Rps11-ps4, ENSMUSG00000064489, Rpl31-ps17, Srp54c, Gm2446, Gm25917, Mbip, Lrfn5, Gm31447, Nemf
